# ant1

Organism: Homo sapiens
Source: Harmonizome dataset GeneRIF Biological Term Annotations
Set type: biological term
Association: gene-biological term associations from literature-supported statements describing functions of genes
Measurement: association by literature curation

Genes (12):
BAX FRG1 MECP2 POLG PPIB RELA SLC25A31 SLC25A4 SLC25A5P8 SLC25A6 TWNK YY1
